Organism: Homo sapiens
Source: ChEA3 tissue library, breast
Content: genes co-expressed with the factor in samples of this tissue

Co-expressed genes (300):
LCN15, SRGAP3, S100PBP, SPACA7, ISLR2, ZNF788P, MYBPC2, SLC25A38P1, AVL9, TAS2R9, PNPT1, RPS3P2, RP11-814M22.2, RP11-126O22.2, OR2T4, GLDCP1, POM121L2, PRMT8, IGLVIV-53, TMPPE, PHF7, RPS3AP3, PPP1R10P1, OR1L1, RP11-527L4.9,
CLDN25, MROH2B, PPP3R2, MTND4P10, UQCRHP4, KRT125P, XCL2, CDRT15P14, EEF1DP6, KRTAP9-4, RP11-564H18.1, OR52I2, PEX12P1, RAPGEF6, CTB-179I1.3, CTD-2319I12.9, ART2BP, CTD-2522B17.8, BP-2168N6.1, FAM90A23, VN1R67P, RP11-178C3.7, RPL7P31, ZWILCH, RP11-384B12.3,
RP11-498E11.2, MTND4P3, MAB21L2, AC093106.4, RP1-20N18.4, OR4F28P, RP4-666O22.3, IGHV3-76, CH507-216K13.1, RP1-232L24.5, IGKV2-38, SIGLEC26P, IGKV2-19, C16orf78, VN1R70P, ENPP7P12, RP11-165D20.1, RP11-583F24.3, KRT8P50, RP11-541M12.3, IGKV3OR2-5, COX6CP11, RP11-769N21.2, PIGQP1, SFTPA3P,
AC010975.2, COX6CP3, AC079112.1, CTD-2028E8.1, AC068287.1, RP11-407A16.1, RP11-552J9.11, OR6C74, OR9I1, TRIM80P, OTX2, MAGEB6B, TBC1D21, OR4L1, CT47B1, RP11-125A15.3, TAS2R16, RP11-571M6.15, GS1-542M4.3, KRTAP9-9, OR5BB1P, KRTAP5-3, OR5T1, AJAP1, RP11-18M17.1,
RP1-192P9.1, RP11-38O23.7, AF213884.1, KRTAP4-4, RP1-154J13.2, RP11-28O3.1, RP11-464I4.1, BDH2P1, ACSM5P1, HNRNPFP1, DEFB118, GLB1L2, GAPDHS, CTD-2194F4.2, TRAV3, OR10R1P, RP11-215C7.3, RP11-305E17.4, RP11-583F24.4, AC000078.5, RAC1P5, OR1L3, KCND3, TAAR3P, AC087762.1,
RP11-492O8.1, KNOP1P3, ALPI, HADHAP1, CTD-2616J11.15, EXOC5P1, RP11-10F11.4, OR1B1, NPBWR1, RP4-614C10.5, H2AC11, KRT18P58, MTND5P8, PIK3R6, RP11-154P18.2, RP11-46I8.4, APOBEC1, ZNF366, PPIAL4E, OVOL2, WNT4, RP11-552J9.1, RPS26P56, OR1Q1, OR10G6,
AC016894.1, FAM47B, NMNAT1P5, PPP2R2DP1, TRPM6, PKMP4, KRT18P54, GRAMD4P4, RP13-147D17.1, ARHGAP25, RP11-409C19.2, KCNN2, URAD, SOX1, CT47A11, ASS1P10, RP11-255A11.4, HPCA, AC004006.2, CBL, MSRB1P1, AADACL4, GHC-602D8.2, PA2G4P1, NKAIN1P1,
RP11-459O16.7, UBE2NP1, IGKV2D-38, BX004987.1, AC010287.1, PCOTH, RP11-747H12.1, HMGN1P28, LAPTM4BP1, LINC00265-2P, RP11-93M12.1, RP1-223D17.1, RP11-321E2.5, INGX, PRR25, OR2T7, RP11-375N15.1, RP11-471G13.2, CIR1P3, RP5-967N21.2, VN1R5, C2orf69P1, RP11-404K5.3, CHMP4A, RP13-347D8.7,
TRIM51BP, ABHD17AP6, IGHV3-33-2, RP13-88F20.1, CNN2P7, RP11-344N17.15, RP3-355L5.3, NPIPB7, IGHVIII-76-1, CTD-2571L23.9, KRTAP10-1, RP11-147I11.1, RPL31P20, NMNAT1P4, OR7L1P, RIBC2, RP11-126O22.11, RP11-206F17.2, SPATA31B1P, QTRT1, RP11-744K17.8, HMGB1P18, DNAJC24, NDUFB4P5, FAM166AP5,
MTND5P28, TAS2R8, RP11-369K17.2, CTC-512J12.7, SSU72L5, CEP72, LYARP1, ZNF2, RPS26P24, DEFB121, PRDX4P1, SLC9B1P1, AC007389.2, KIF17, RP11-285M22.2, TOP3BP1, MROH5, RP11-504E21.1, RP11-6K23.1, C11orf40, RPL23AP80, IGKV2-18, ELMO2P1, RP11-552J9.9, SPAM1,
IGHV3-79, CRYGFP, BNIP3P20, RP11-603K19.1, MTND4P33, SOX6, MOGAT3, GCNT1P2, MTND5P35, RP11-445P17.5, SLC15A5, AKR1B10P2, MTRF1, FAM47E, RP11-693I21.1, DUX4L29, LKAAEAR1, MAGEC3, PRSS50, ARIH2P1, RP1-90J4.2, RP11-115N12.1, SAGE2P, RP11-159H20.3, PRMT7,
NDUFA12P1, C8orf74, DGKK, AP000435.3, OPN1MW2, AC000095.12, KCNC1, AQP7P5, AF254982.2, RP1-321E8.5, RP11-294C11.3, CTB-50L17.14, GPRASP1, MRPS21P8, USP9YP3, KRTAP4-12, RP13-77O11.8, SSX15P, RP4-673D20.5, NPVF, SRD5A1P1, THAP6, AC092162.2, MID2, DUX4L28

Transcription factor: ZNF235 (zinc finger protein 235)
